# H3K27me3 CD4+ CD25- CD45RA+ Naive Primary Cells

Organism: Homo sapiens
Source: Enrichr library Epigenomics Roadmap HM ChIP-seq
Set type: genes marked by a histone modification in a cell type, from ChIP-seq
Resource: http://www.roadmapepigenomics.org/

Genes (1210):
ABCB4 ABO ACADL ACOXL ACSS3 ACTL6B ACVRL1 ADAM11 ADAM19 ADAM32 ADAMTS1 ADAMTS12 ADAMTS19 ADAMTS20 ADAMTS3 ADAMTS5 ADAMTSL1 ADAMTSL3 ADAMTSL4 ADCY6 ADCY8 ADORA1 ADORA2B ADRA1A AFAP1L1
AGBL4 AGTR1 AHCY AHNAK2 AK1 AKR7A2 AKR7A3 AKR7L ALDH2 ALK ALOX15 AMOTL1 AMPH ANGPT1 ANGPTL4 ANK2 ANKK1 ANKRD34B ANKRD45 ANKRD65 ANKS4B ANO5 ANPEP ANXA3 APBB2
APOE AQP5 ARHGAP20 ARHGAP22 ARHGAP40 ARHGAP8 ARHGEF17 ARHGEF26 ARK2C ARL5C ARMCX1 ART1 ARX AS3MT ASAH2 ASTN2 ATOH7 ATP1B2 ATP2B2 ATP2C2 ATP6V1C2 ATP8B5P ATRNL1 B3GAT2 B3GNT7
B4GALNT2 B4GALT2 B4GALT6 BACE1 BAIAP3 BANK1 BCAM BCAR3 BCAT1 BCL2L2 BCO2 BDKRB2 BEAN1 BEND4 BHLHE23 BHMT2 BIN1 BIVM BMP3 BMP6 BMP8A BMP8B BSND BSX BTC
C1QTNF2 C1QTNF4 C1S C2CD4A C8A CA10 CA12 CA13 CA14 CA7 CA8 CABP1 CACNA1B CACNB4 CACNG2 CACNG4 CADPS CADPS2 CALB1 CALCA CALCR CAMK2N1 CAMK2N2 CAPG CASKIN1
CASKIN2 CBLN4 CCBE1 CCDC160 CCDC169 CCDC169-SOHLH2 CCDC39 CCDC68 CCDC80 CCDC85A CCKAR CCKBR CCR10 CD1D CD24 CD300LB CD302 CD33 CD34 CD86 CD8A CDA CDC14B CDC14C CDCA7
CDH11 CDH13 CDH7 CDHR1 CDO1 CDX4 CEACAM3 CEACAM4 CEBPA CELSR3 CERCAM CERKL CERS1 CFTR CGNL1 CGREF1 CHAD CHAT CHDH CHL1 CHMP4C CHRD CHRNA3 CHRNB2 CHRNB4
CHST3 CHST5 CHST6 CHST9 CIZ1 CKM CLCF1 CLCN4 CLDN1 CLDN11 CLDN18 CLDN25 CLDN7 CLEC14A CLEC4E CLGN CLIC3 CMBL CMTM2 CNFN CNGA3 CNR1 CNTN5 CNTNAP1 CNTNAP2
CNTNAP4 CNTNAP5 COBL COBLL1 COL12A1 COL13A1 COL14A1 COL16A1 COL1A1 COL23A1 COL24A1 COL4A3 COL4A4 COL5A3 COL8A1 COL9A2 COL9A3 COPZ2 COXFA4L2 CPLX3 CPNE5 CPNE7 CPNE9 CPVL CPXM2
CR1 CR1L CR2 CRABP1 CREB3L1 CREG2 CRIP2 CRYAB CRYGD CSPG4 CSRNP3 CST6 CTHRC1 CTXN2 CXCL1 CXCL12 CXCL2 CXCL3 CXXC4 CYBRD1 CYFIP1 CYGB CYP11A1 CYP1B1 CYP27A1
CYP39A1 CYP4A11 CYP4A22 CYP7B1 DAAM2 DAPK1 DCC DCLK1 DCLK2 DEPDC1 DGAT2 DGKG DGKK DKK2 DKKL1 DLGAP1 DLL4 DLX3 DLX5 DMGDH DMRT1 DMRTA2 DNAH9 DNAJC22 DNASE1L2
DNM1 DOC2A DOC2B DOK5 DPPA4 DPYSL4 DPYSL5 DRC11 DRD4 DSC2 DSCAM DSG2 DTX4 DUOX1 DUOXA2 DUSP15 DUSP4 DYDC1 DYDC2 DYNC1I1 DZIP1L EFNB3 EFS EGFL6 EGFLAM
EGLN3 EGR2 EGR4 EIF4E3 ELAVL3 ELMOD1 ELN ELOVL2 EMP2 ENO4 ENPP5 ENTPD3 EPB41L4A EPHA3 EPHA4 EPHA5 EPHA6 EPHA7 EPHB4 EPHX3 EPHX4 EPN3 EPO EPS8L1 ERBB4
EREG ERG ESX1 EVC2 EVX2 EYA1 EYA4 F2R FA2H FAAH FABP12 FADS1 FADS6 FAM110B FAM110C FAM110D FAM131C FAM13C FAM149A FAM162B FAM171B FAM181B FAM184B FAM20A FAM3B
FAM43B FAM47E FAM47E-STBD1 FAT4 FBLL1 FBLN1 FBLN2 FBLN5 FBLN7 FBN2 FBXL7 FBXO17 FCGR2A FCHO2 FES FEZ1 FFAR2 FGF12 FGF13 FGF17 FGF19 FGF20 FGF23 FHAD1 FIGN
FKBP1B FKBP9 FLT1 FMNL2 FMO6P FN1 FNDC4 FOLR2 FOLR3 FOSL1 FOXA3 FOXH1 FOXN4 FOXR1 FRAS1 FRMD4B FSCN1 FST FSTL1 FSTL3 FUT2 FUT2BP FUT9 FXYD6 FXYD6P3
FZD6 G0S2 GAB1 GABRA2 GABRA3 GABRA5 GABRB1 GABRG3 GADL1 GAL GAL3ST3 GALNT14 GALNT3 GALNTL6 GALR2 GAS2L1 GAS6 GAST GCGR GDAP1L1 GDF1 GDF7 GFI1B GFPT2 GFRA1
GFRA3 GHSR GJA10 GJD4 GLIPR1L1 GLRA3 GLT1D1 GMNC GNA14 GNA15 GNAL GNG11 GNG12 GNG13 GNG4 GOLIM4 GOLM1 GPC4 GPM6A GPR12 GPR149 GPR158 GPR25 GPR27 GPR6
GPR62 GPR63 GPRC5A GPRC5C GPRIN1 GPX3 GPX5 GRB14 GRB7 GREM1 GREM2 GRHL2 GRHL3 GRIA1 GRIA4 GRIK1 GRIN1 GRIN2A GRIN2C GRIN2D GRIN3A GRIN3B GRM1 GRM3 GRM7
GRTP1 GSN GUCY1A2 HAND1 HAP1 HAPLN2 HAS2 HBQ1 HCK HCRTR2 HES1 HES2 HES3 HEY2 HFM1 HHEX HHIP HHIPL1 HIF3A HLX HMCN1 HOTAIRM1 HOXA1 HOXB5 HPGD
HR HRC HS3ST1 HS6ST3 HSPA12A HSPA12B HSPB2 HSPB6 HSPB8 HTR1A HTR1B HTR2C HTR5A HTRA3 HYDIN ID1 IFITM10 IGDCC4 IGF2BP3 IGFBP1 IGFBP5 IGFBPL1 IGFL2 IGFL3 IGFL4
IGSF1 IKZF2 IL12RB2 IL13 IL13RA1 IL17RB IL33 IL7 INHA IQSEC1 IQSEC2 IRF5 ISM2 ITGB5 JAG1 JPH2 JUP KCNA1 KCNA10 KCNA4 KCNA7 KCNC2 KCNF1 KCNG4 KCNH1
KCNH4 KCNH7 KCNIP1 KCNIP4 KCNJ2 KCNJ3 KCNJ6 KCNJ8 KCNK3 KCNMB2 KCNN1 KCNS3 KCNT1 KCNT2 KCP KCTD14 KCTD3 KCTD8 KDELR3 KHDRBS2 KIAA1217 KIAA1755 KIF26A KIF26B KIRREL3
KL KLC3 KLHL14 KLHL23 KLK13 KLK15 KLK7 KLK9 KLRG2 KNDC1 KRT19 KRT26 KRTAP3-3 L1TD1 L3MBTL1 LAD1 LAMA2 LAMA3 LAMA4 LAMA5 LAMB1 LAMB2 LAMC2 LAMC3 LAYN
LDLRAD3 LGALS3 LGI1 LGR4 LGR6 LHCGR LHFPL3 LHFPL4 LHFPL5 LHX1 LHX9 LIN7A LINC00261 LINGO1 LINGO3 LMNA LMO2 LMO3 LMOD1 LNX1 LONRF2 LOXL2 LPAR3 LPCAT2 LRFN5
LRGUK LRIG3 LRP2 LRRC10B LRRC15 LRRC2 LRRC25 LRRC32 LRRC4C LRRC52 LRRC55 LRRC8E LRRK2 LRRTM3 LRTM2 LTBR LUZP2 LY6H LYN LYPD5 LYPD6B MAB21L1 MACF1 MAGEL2 MAGI2
MAK MAL2 MAMDC2 MAP1A MAP2 MAP7D2 MARVELD3 MATN2 MATN3 MC3R MC5R MCAM MCC MCOLN2 MCOLN3 MECOM MEGF11 MEGF6 MEOX2 MESP1 METTL21C MFAP2 MGST1 MICAL3 MICOS10-NBL1
MIR100HG MIR124-3 MIR152 MIR154 MIR196A2 MIR205 MIR206 MIR22 MIR496 MIXL1 MLC1 MLPH MMP16 MMP17 MMP2 MMP24 MMP28 MNS1 MOBP MOCOS MOGAT1 MPP3 MPST MRAS MSC
MSRB3 MSX2 MT1X MT2A MTNR1A MTNR1B MYCN MYH11 MYH14 MYO1E MYO3A MYO6 MYO7A MYOCD MYOD1 MYOM2 NACAD NALCN NBL1 NCAM1 NCAM2 NCS1 NDNF NDP NECAB1
NEFL NES NETO2 NEUROD4 NEXN NFASC NFATC4 NFE2 NHLH2 NHSL2 NHSL3 NID1 NID2 NIPAL4 NKAIN4 NKX1-2 NKX2-6 NLGN4X NLGN4Y NLRP14 NMNAT2 NMU NMUR1 NODAL NOL4
NOS1 NOVA1 NPB NPFFR1 NPFFR2 NPHS2 NPM2 NPPB NPR1 NPR3 NPTX1 NPY2R NR6A1 NRCAM NRG3 NSUN7 NTF4 NTM NTNG2 NTSR1 NXPH3 OBSL1 OCA2 OCLN OLFM1
OLIG1 OPHN1 OPRM1 OR10G3 OR12D1 OR12D2 OR1D2 OR1D4 OR1D5 OR1J2 OR1J4 OR3A1 OR4E2 OR56A5 OR6C1 OR6C70 OR7C1 OR7C2 OR7G3 OTOP1 OTOP2 OTOP3 OTOR OXTR P2RY1
P2RY2 P2RY6 P4HA2 PACSIN1 PACSIN3 PALM3 PALMD PAPLN PAPOLB PAPPA PAPSS2 PAQR5 PARD3 PARM1 PAWR PAX1 PCDH17 PCDH20 PCDHA1 PCDHA10 PCDHA13 PCDHA2 PCDHA9 PCDHAC2 PCDHB15
PCDHB3 PCDHB4 PCDHB5 PCDHB7 PCDHGA8 PCDHGC4 PCGF2 PCLO PCSK9 PDE1C PDE3A PDGFC PDGFRA PDK4 PDLIM4 PDX1 PDZRN3 PDZRN4 PEAR1 PEG10 PENK PEX5L PGLYRP1 PGLYRP4 PHLDA2
PHOSPHO1 PHOX2A PIEZO2 PIGZ PITX3 PKP1 PKP2 PLA2R1 PLAC9 PLAU PLBD1 PLCB4 PLCG2 PLCXD3 PLD1 PLEKHA7 PLEKHD1 PLEKHG1 PLEKHG6 PLK1 PLK5 PLOD2 PLS3 PLSCR4 PLTP
PNCK PNMT PNOC PODN PODXL2 POMC PON3 PPFIA2 PPP1R14A PPP1R1A PPP1R1B PPP1R42 PRDM13 PRICKLE4 PRKAA2 PRKAG3 PRKCG PRKG2 PRLHR PRLR PRODH PRR16 PRR18 PRRG1 PRSS35
PRSS57 PRTG PRUNE2 PSEN2 PTCH1 PTCH2 PTGDR PTGR1 PTGS1 PTGS2 PTMS PTN PTPN13 PTPN14 PTPN21 PTPN5 PTPRB PTPRF PTPRG PTPRK PTPRN PTPRR PTPRS PTX3 RAB31
RAB3IL1 RAD51AP2 RAET1E RAET1G RAET1L RAMP3 RANBP17 RASAL2 RASIP1 RASL11B RBM24 RBPJL RBPMS2 REM1 RERG RGS22 RGS7BP RHBDF1 RHOB RHOD RHOJ RIC3 RIIAD1 RIMS2 RNF180
RNF223 ROR1 RRAD RSPH6A RSPO3 RTBDN RTKN RTN4RL1 RUNX1T1 RXFP3 RXRG SACK1A SALL2 SALL4 SBF2 SCIN SCRN1 SCRT2 SCT SCUBE2 SCUBE3 SEMA6D SERPINA5 SERPINB10 SERPINE1
SERPING1 SESTD1 SEZ6L2 SFMBT2 SFRP5 SGCE SGCZ SGMS2 SH2D5 SH3GL2 SH3PXD2A SHISA4 SHISA8 SHROOM4 SIGLEC6 SIX6 SLC10A4 SLC12A8 SLC16A12 SLC16A9 SLC1A2 SLC22A4 SLC24A4 SLC25A27 SLC26A4
SLC26A8 SLC27A6 SLC2A14 SLC2A2 SLC2A3 SLC30A10 SLC30A3 SLC35F3 SLC37A2 SLC44A3 SLC46A2 SLC4A3 SLC4A4 SLC5A1 SLC5A7 SLC6A11 SLC6A20 SLC7A14 SLC8A2 SLC8A3 SLIT2 SLITRK2 SMAD5 SMO SMOC1
SNAI2 SNAP25 SNX16 SNX22 SNX31 SOHLH2 SORCS2 SOWAHA SP7 SP9 SPARC SPEG SPHKAP SPIB SPINT1 SPINT3 SPIRE2 SPOCK1 SPOCK3 SPTSSB SRD5A2 SRGAP1 SSTR1 SSTR2 ST3GAL6
ST6GAL2 ST6GALNAC5 STAC2 STEAP1 STEAP1B STEAP2 STEAP4 STK32A STK33 STXBP5L SUOX SUSD5 SVEP1 SVOP SYCP1 SYDE1 SYNDIG1 SYNE1 SYNGR3 SYNPO2 SYNPR SYPL2 SYT1 SYT10 SYT12
SYT13 SYTL4 TAAR1 TAC1 TAT TBC1D4 TBX1 TCEAL5 TCEAL7 TCF7L1 TEKT4 TEX19 TF TFAP2A TFAP2C TGFB1I1 TGFB2 TGFBI TGM2 THBS4 THSD7A THY1 TIMP4 TINAGL1 TLL1
TLL2 TM6SF2 TMC7 TMEM132A TMEM145 TMEM151A TMEM163 TMEM176A TMEM176B TMEM190 TMEM196 TMEM200B TMEM235 TMEM26 TMEM37 TMEM59L TMEM74B TMEM98 TMT1B TMTC1 TNFRSF11A TNFRSF11B TNFRSF18 TNFRSF8 TNFSF9
TNK1 TNNT2 TNR TNRC18 TNS3 TOX2 TOX3 TP73 TPBG TPD52L1 TRH TRIM34 TRIM6 TRIM71 TRPC3 TRPC6 TRPM3 TRPM6 TRPV4 TSPYL5 TST TTBK1 TTC34 TTC39A TTC9B
TTLL7 TTYH1 TUSC3 TYMS UBTD1 UGGT2 UGT3A1 UGT3A2 UNC5D UPB1 USH1G UST UTF1 VASH1 VAT1L VAX2 VGLL2 VIPR2 VLDLR VMO1 VSIG10 VSNL1 VSTM2L VSTM4 VWA2
VWA5B2 VWDE WDR17 WDR86 WFDC1 WFDC2 WIF1 WNT10B WNT2 WNT3A WNT9A WNT9B WTIP ZAR1 ZBTB8A ZBTB8B ZDHHC1 ZG16B ZNF334 ZNF365 ZNF385B ZNF454 ZNF462 ZNF486 ZNF506
ZNF532 ZNF608 ZNF679 ZNF722 ZNF735 ZNF804B ZNF878 ZNF880 ZSWIM2 ZYG11A
